Phenotype: spinal cord neural keel
Species: Danio rerio
Database: ZFIN single-gene phenotypes, by affected structure or process
Description: Portion of the posterior neural keel that gives rise to the spinal cord neural rod.
Identifier: ZFA:0007028
Parent terms: is a anatomical entity; is a portion of tissue; part of posterior neural keel
Aspect: zebrafish anatomy

Genes whose perturbation gives this phenotype (4):
- bptf (bromodomain PHD finger transcription factor): (decreased distribution) TU + MO2-bptf + MO3-bptf ZDB-PUB-150605-3; (decreased size) TU + MO2-bptf + MO3-bptf ZDB-PUB-150605-3
- gbx1 (gastrulation brain homeobox 1): (decreased length) WT + MO2-gbx1 ZDB-PUB-090407-14; (decreased length) WT + MO1-gbx1 ZDB-PUB-090407-14
- igf2a (insulin like growth factor 2a): (apoptotic) AB + MO1-igf2a ZDB-PUB-090921-16
- peli1b (pellino E3 ubiquitin protein ligase 1b): (dorsal region decreased amount) WT + MO1-peli1b ZDB-PUB-190205-11
